SF126
Homo sapiens, Harmonizome dataset Sanger Dependency Map Cancer Cell Line Proteomics

Link: https://cellmodelpassports.sanger.ac.uk/passports/SIDM00382
Set type: cell line
Association: gene-cell line associations by differential expression of genes across cell lines
Measurement: protein expression by mass spectrometry

Higher abundance (99):
ACTN1 ACTR1A AKT1S1 ANLN ARAP1 C1orf122 C5orf22 CAP2 CDC42EP1 CETN3 CFAP20 CFL2 CLIC4 COPS4 COPS6 COPS7A CTIF DAB2 DAP DCTN3 DYNC1H1 DYNC1I2 EHD4 EIF3C EIF3D
EIF3H EIF4G2 EIF5 EXOC6B F2 FAM117B FBLIM1 FHL1 FHL2 FLII FLNC GOLGA4 GPS1 HDLBP HECTD1 HSD17B11 ILK IRAK1 KANK2 KHNYN KPNA4 KRT81 LIMS1 LOC105375686 LUZP1
MAP7D1 MAZ MEN1 MID1 MYH11 NEDD1 NEMF NRBP1 NUDCD3 OXSM PABPC1L PAIP1 PALLD PARVA PBK PDLIM2 PDLIM4 PDLIM7 POLR1G POLR3F PPME1 PPP1R12A PSMC2 PTGES PTGS1
PXN RAB28P1 RANGAP1 RIC8A RNA5SP229 RNF114 RPRD2 SEC13 SEC23A SIRT3 SLAIN2 TGFB1I1 TPMT TRIO TRIP10 TRIP13 TSC22D2 TWF1 UAP1 UBR4 VASN WDR1 WDR70 YIPF1

Lower abundance (98):
- MRPS11 (mitochondrial ribosomal protein S11)
- EFNB3 (ephrin B3)
- PI4K2B (phosphatidylinositol 4-kinase type 2 beta)
- SPOCK1 (SPARC (osteonectin), cwcv and kazal like domains proteoglycan 1)
- COL4A1 (collagen type IV alpha 1 chain)
- YOD1 (YOD1 deubiquitinase)
- GHDC (GH3 domain containing)
- MT-CO2 (mitochondrially encoded cytochrome c oxidase II)
- DDX28 (DEAD-box helicase 28)
- STAM (signal transducing adaptor molecule)
- AFG3L2 (AFG3 like matrix AAA peptidase subunit 2)
- SLC16A1 (solute carrier family 16 member 1)
- MRPS26 (mitochondrial ribosomal protein S26)
- UQCC2 (ubiquinol-cytochrome c reductase complex assembly factor 2)
- ECD (ecdysoneless cell cycle regulator)
- RASSF2 (Ras association domain family member 2)
- BRD3 (bromodomain containing 3)
- GUF1 (GTP binding elongation factor GUF1)
- NEGR1 (neuronal growth regulator 1)
- TIPE3 (TNF alpha induced protein 8 like 3)
- TEX11 (testis expressed 11)
- BRINP1 (BMP/retinoic acid inducible neural specific 1)
- MRPS33 (mitochondrial ribosomal protein S33)
- TIMM13 (translocase of inner mitochondrial membrane 13)
- COX7A2 (cytochrome c oxidase subunit 7A2)
- MBLAC2 (metallo-beta-lactamase domain containing 2)
- BAZ2A (bromodomain adjacent to zinc finger domain 2A)
- COX6C (cytochrome c oxidase subunit 6C)
- LSR (lipolysis stimulated lipoprotein receptor)
- PMPCA (peptidase, mitochondrial processing subunit alpha)
- HMGN1 (high mobility group nucleosome binding domain 1)
- SNX33 (sorting nexin 33)
- ATP8B1 (ATPase phospholipid transporting 8B1)
- GTPBP10 (GTP binding protein 10)
- PDIA5 (protein disulfide isomerase family A member 5)
- SUPT4H1 (SPT4 homolog, DSIF elongation factor subunit)
- NDUFS4 (NADH:ubiquinone oxidoreductase subunit S4)
- BRI3BP (BRI3 binding protein)
- OR52N2 (olfactory receptor family 52 subfamily N member 2)
- SLIRP (SRA stem-loop interacting RNA binding protein)
- TTC5 (tetratricopeptide repeat domain 5)
- RAB12 (RAB12, member RAS oncogene family)
- ERLEC1 (endoplasmic reticulum lectin 1)
- HADH (hydroxyacyl-CoA dehydrogenase)
- FOXRED1 (FAD dependent oxidoreductase domain containing 1)
- PCBD1 (pterin-4 alpha-carbinolamine dehydratase 1)
- ADAR (adenosine deaminase RNA specific)
- FAM193B (family with sequence similarity 193 member B)
- RANBP6 (RAN binding protein 6)
- SLC9A1 (solute carrier family 9 member A1)
- PRDX2 (peroxiredoxin 2)
- NDUFAB1 (NADH:ubiquinone oxidoreductase subunit AB1)
- DPP7 (dipeptidyl peptidase 7)
- AKAP1 (A-kinase anchoring protein 1)
- COX7C (cytochrome c oxidase subunit 7C)
- NDUFA6 (NADH:ubiquinone oxidoreductase subunit A6)
- ECI1 (enoyl-CoA delta isomerase 1)
- COX4I1 (cytochrome c oxidase subunit 4I1)
- TXN2 (thioredoxin 2)
- PIP5K1A (phosphatidylinositol-4-phosphate 5-kinase type 1 alpha)
- COX5A (cytochrome c oxidase subunit 5A)
- MAP2K7 (mitogen-activated protein kinase kinase 7)
- APLP2 (amyloid beta precursor like protein 2)
- COQ7 (coenzyme Q7, hydroxylase)
- TIMM10B (translocase of inner mitochondrial membrane 10B)
- THOC2 (THO complex subunit 2)
- ORC1 (origin recognition complex subunit 1)
- SUMO2 (small ubiquitin like modifier 2)
- CHAMP1 (chromosome alignment maintaining phosphoprotein 1)
- ABCB7 (ATP binding cassette subfamily B member 7)
- LOC105374084
- VPS72 (vacuolar protein sorting 72 homolog)
- LSP1 (lymphocyte specific protein 1)
- LOC105375028 (uncharacterized LOC105375028)
- DHRS7B (dehydrogenase/reductase 7B)
- HINT3 (histidine triad nucleotide binding protein 3)
- BCKDHA (branched chain keto acid dehydrogenase E1 subunit alpha)
- NDUFA5 (NADH:ubiquinone oxidoreductase subunit A5)
- SLC39A11 (solute carrier family 39 member 11)
- LAMP1 (lysosome associated membrane protein 1)
- PMPCB (peptidase, mitochondrial processing subunit beta)
- LOC105376464
- NDUFB9 (NADH:ubiquinone oxidoreductase subunit B9)
- VCAM1 (vascular cell adhesion molecule 1)
- PCCA (propionyl-CoA carboxylase subunit alpha)
- CHMP2A (charged multivesicular body protein 2A)
- ISCU (iron-sulfur cluster assembly enzyme)
- CHD2 (chromodomain helicase DNA binding protein 2)
- COX6B1 (cytochrome c oxidase subunit 6B1)
- SIRT5 (sirtuin 5)
- RHOT2 (ras homolog family member T2)
- FAM184A (family with sequence similarity 184 member A)
- LRPPRC (leucine rich pentatricopeptide repeat containing)
- MCCC1 (methylcrotonyl-CoA carboxylase subunit 1)
- UPF2 (UPF2 regulator of nonsense mediated mRNA decay)
- STAG2 (STAG2 cohesin complex component)
- COX5B (cytochrome c oxidase subunit 5B)
- NDUFC2 (NADH:ubiquinone oxidoreductase subunit C2)
